Organism: Homo sapiens
Source: LncTarD

Positively regulated targets (1):
- CCND2 (cyclin D2): Nasopharynx carcinoma, ceRNA(miR-613), cell proliferation(+);cell migration(+); PMID 34255617

Regulator (lncRNA or gene): FAM225B (family with sequence similarity 225 member B)
